# purine nucleoside catabolic process

Organism: Rattus norvegicus
Source: Gene Ontology annotations
Aspect: biological process
Evidence codes: ISO sequence orthology; ISS sequence or structural similarity

The chemical reactions and pathways resulting in the breakdown of purine nucleoside, one of a family of organic molecules consisting of a purine base covalently bonded to a sugar ribose (a ribonucleoside) or deoxyribose (a deoxyribonucleoside).

Genes annotated directly (1):
- Nudt1 (nudix hydrolase 1): involved in, ISS; ISO

Further genes annotated to more specific terms (7):
Xdh, Ada, Urah, Urad, Pnp, Enpp4, Gda

Identifier: GO:0006152
Synonyms: purine nucleoside breakdown; purine nucleoside catabolism; purine nucleoside degradation
Parent terms: is a nucleoside catabolic process; is a purine nucleoside metabolic process; is a purine-containing compound catabolic process
Child terms with annotated genes: purine deoxyribonucleoside catabolic process (6); purine ribonucleoside catabolic process (6)
